Organism: Homo sapiens
Source: Harmonizome dataset HMDB Metabolites of Enzymes
Set type: metabolite
Association: protein-metabolite associations by manual literature curation
Measurement: association by literature curation

Genes (34):
- APOA1 (apolipoprotein A1)
- APOA4 (apolipoprotein A4)
- APOA5 (apolipoprotein A5)
- APOB (apolipoprotein B)
- APOC3 (apolipoprotein C3)
- APOE (apolipoprotein E)
- CD36 (CD36 molecule (CD36 blood group))
- CEL (carboxyl ester lipase)
- CES1 (carboxylesterase 1)
- CETP (cholesteryl ester transfer protein)
- CPT1A (carnitine palmitoyltransferase 1A)
- CPT1B (carnitine palmitoyltransferase 1B)
- CPT2 (carnitine palmitoyltransferase 2)
- DGAT1 (diacylglycerol O-acyltransferase 1)
- DGAT2 (diacylglycerol O-acyltransferase 2)
- LIPA (lipase A, lysosomal acid type)
- LIPC (lipase C, hepatic type)
- LIPE (lipase E, hormone sensitive type)
- LIPF (lipase F, gastric type)
- LIPG (lipase G, endothelial type)
- LPL (lipoprotein lipase)
- MGLL (monoglyceride lipase)
- MOGAT1 (monoacylglycerol O-acyltransferase 1)
- MOGAT2 (monoacylglycerol O-acyltransferase 2)
- MOGAT3 (monoacylglycerol O-acyltransferase 3)
- MTTP (microsomal triglyceride transfer protein)
- P4HB (prolyl 4-hydroxylase subunit beta)
- PLB1 (phospholipase B1)
- PNLIP (pancreatic lipase)
- PNLIPRP1 (pancreatic lipase related protein 1)
- PNLIPRP2 (pancreatic lipase related protein 2 (gene/pseudogene))
- PNPLA3 (patatin like domain 3, 1-acylglycerol-3-phosphate O-acyltransferase)
- PNPLA4 (patatin like domain 4, phospholipase and triacylglycerol lipase)
- SLC27A1 (solute carrier family 27 member 1)

Gene list: TG(18:3(6Z,9Z,12Z)/14:1(9Z)/20:4(5Z,8Z,11Z,14Z))
Link: http://www.hmdb.ca/metabolites/HMDB52946
